# collagen binding involved in cell-matrix adhesion (GO:0098639)

Organism: Gallus gallus
Source: miEAA, GO Annotations indirect mature

microRNAs (1):
gga-miR-124a-3p
